Exc L5-6 FEZF2 C9orf135-AS1 - Brain
Homo sapiens, Enrichr library HuBMAP ASCTplusB augmented 2022

Set type: marker genes of a cell type
Resource: https://hubmapconsortium.github.io/ccf-asct-reporter/

Genes (103):
- PRDM5 (PR/SET domain 5)
- CCDC148 (coiled-coil domain containing 148)
- GUSBP2 (GUSB pseudogene 2)
- ANKRD36B (ankyrin repeat domain 36B)
- LARGE1 (LARGE xylosyl- and glucuronyltransferase 1)
- EFCAB6 (EF-hand calcium binding domain 6)
- ENOX1 (ecto-NOX disulfide-thiol exchanger 1)
- PLPP3 (phospholipid phosphatase 3)
- CTD-3006G17.2
- ANKRD36C (ankyrin repeat domain 36C)
- PDGFRB (platelet derived growth factor receptor beta)
- RP11-169L17.3
- SLC22A25 (solute carrier family 22 member 25)
- PLEKHA5 (pleckstrin homology domain containing A5)
- SEMA5A (semaphorin 5A)
- PDGFRA (platelet derived growth factor receptor alpha)
- NPAP1 (nuclear pore associated protein 1)
- ID4 (inhibitor of DNA binding 4)
- PRKD1 (protein kinase D1)
- ROBO1 (roundabout guidance receptor 1)
- RP11-551L14.4
- SOX5 (SRY-box transcription factor 5)
- PRICKLE2 (prickle planar cell polarity protein 2)
- RP11-111M22.2
- RP11-484L7.2
- KRT18P59 (keratin 18 pseudogene 59)
- CCDC30 (coiled-coil domain containing 30)
- ADGRD2 (adhesion G protein-coupled receptor D2)
- ANKRD36 (ankyrin repeat domain 36)
- FOXP2 (forkhead box P2)
- RP11-307A17.2
- INTU (inturned planar cell polarity protein)
- PDZRN3 (PDZ domain containing ring finger 3)
- PTPN13 (protein tyrosine phosphatase non-receptor type 13)
- RP11-124L9.2
- APBB2 (amyloid beta precursor protein binding family B member 2)
- CSPG4P12 (chondroitin sulfate proteoglycan 4 pseudogene 12)
- EGFEM1P (EGF like and EMI domain containing 1, pseudogene)
- SASH1 (SAM and SH3 domain containing 1)
- AL023806.1
- E2F3P2 (E2F transcription factor 3 pseudogene 2)
- CCDC171 (coiled-coil domain containing 171)
- RP11-455G16.1
- TIGD1 (tigger transposable element derived 1)
- ZNF891 (zinc finger protein 891)
- CARF (calcium responsive transcription factor)
- ZNF713 (zinc finger protein 713)
- DIP2C (DIP2 acetate--CoA ligase C (putative))
- DENND2A (DENN domain containing 2A)
- WDPCP (WD repeat containing planar cell polarity effector)
- RP11-226E21.4
- CCDC62 (coiled-coil domain containing 62)
- XYLT1 (xylosyltransferase 1)
- STK33 (serine/threonine kinase 33)
- RPAP2 (RNA polymerase II associated protein 2)
- SPATA6L (spermatogenesis associated 6 like)
- ZDHHC15 (zDHHC palmitoyltransferase 15)
- TPTE2P2 (TPTE2 pseudogene 2)
- TBC1D32 (TBC1 domain family member 32)
- RP11-9J18.1
- CORIN (corin, serine peptidase)
- RP11-646I6.3
- PHLPP1 (PH domain and leucine rich repeat protein phosphatase 1)
- ZNF670-ZNF695 (ZNF670-ZNF695 readthrough (NMD candidate))
- PATE4 (prostate and testis expressed 4)
- UGT1A1 (UDP glucuronosyltransferase family 1 member A1)
- ACSS3 (acyl-CoA synthetase short chain family member 3)
- NAV1 (neuron navigator 1)
- PTPRG (protein tyrosine phosphatase receptor type G)
- CFAP69 (cilia and flagella associated protein 69)
- REDIC1 (regulator of DNA class I crossover intermediates 1)
- SUCLG2P4 (SUCLG2 pseudogene 4)
- TEX9 (testis expressed 9)
- FAM227A (family with sequence similarity 227 member A)
- PXYLP1 (2-phosphoxylose phosphatase 1)
- GAB1 (GRB2 associated binding protein 1)
- RP11-454F8.2
- CCDC122 (coiled-coil domain containing 122)
- MBOAT2 (membrane bound glycerophospholipid O-acyltransferase 2)
- RP11-453N18.1
- C4BPB (complement component 4 binding protein beta)
- DZIP1 (DAZ interacting zinc finger protein 1)
- VCAN (versican)
- DCDC1 (doublecortin domain containing 1)
- GADL1 (GAD like acidic amino acid decarboxylase 1)
- VWA5B1 (von Willebrand factor A domain containing 5B1)
- PTN (pleiotrophin)
- IYD (iodotyrosine deiodinase)
- ADAMTS9 (ADAM metallopeptidase with thrombospondin type 1 motif 9)
- GTF2IP7 (general transcription factor IIi pseudogene 7)
- ZBTB8B (zinc finger and BTB domain containing 8B)
- ASB3 (ankyrin repeat and SOCS box containing 3)
- RDH16 (retinol dehydrogenase 16)
- DNAI4 (dynein axonemal intermediate chain 4)
- SERINC5 (serine incorporator 5)
- WNK3 (WNK lysine deficient protein kinase 3)
- APELA (apelin receptor early endogenous ligand)
- C6orf163 (chromosome 6 open reading frame 163)
- DNAH7 (dynein axonemal heavy chain 7)
- CDKL3 (cyclin dependent kinase like 3)
- OLA1P3 (OLA1 pseudogene 3)
- FARP1 (FERM, ARH/RhoGEF and pleckstrin domain protein 1)
- ARRDC4 (arrestin domain containing 4)
